Hibernation, Myocardial
Homo sapiens, DisGeNET, curated associations

UMLS: C0376416
Class: Disease or Syndrome

Associated genes (4):
- ATP2A2 (ATPase sarcoplasmic/endoplasmic reticulum Ca2+ transporting 2): score 0.30; CTD; 1 papers
- NOS2 (nitric oxide synthase 2): score 0.30; CTD; 1 papers
- PLN (phospholamban): score 0.30; CTD; 1 papers
- TNF (tumor necrosis factor): score 0.30; CTD; 1 papers
